Organism: Homo sapiens
Source: DisGeNET, all sources
Class: Neoplastic Process

Score below 0.1, mostly text-mined (11):
- KLK3 (kallikrein related peptidase 3)
- CTNNB1 (catenin beta 1)
- DAP (death associated protein)
- DPYD (dihydropyrimidine dehydrogenase)
- ERCC1 (ERCC excision repair 1, endonuclease non-catalytic subunit)
- SRD5A1 (steroid 5 alpha-reductase 1)
- TYMS (thymidylate synthetase)
- EIF3A (eukaryotic translation initiation factor 3 subunit A)
- MYCBP2 (MYC binding protein 2)
- SMUG1 (single-strand-selective monofunctional uracil-DNA glycosylase 1)
- GOLM1 (golgi membrane protein 1)

Disease: Locally Advanced Malignant Neoplasm
UMLS: C0677984
